microRNA set: GO0010955 negative regulation of protein processing
Species: Mus musculus
Database: miEAA, miRWalk GO mature

microRNAs (2):
mmu-miR-340-5p, mmu-miR-362-5p
